Organism: Homo sapiens
Source: DisGeNET, all sources
Class: Anatomical Abnormality

Score 0.1 to 0.3 (7):
- CYB5A (cytochrome b5 type A)
- CYB5R3 (cytochrome b5 reductase 3)
- MEF2C (myocyte enhancer factor 2C)
- VCP (valosin containing protein)
- PARS2 (prolyl-tRNA synthetase 2, mitochondrial)
- POMT2 (protein O-mannosyltransferase 2)
- PCDH19 (protocadherin 19)

Score below 0.1, mostly text-mined (1):
C9orf72

Disease: Frontal cortical atrophy
UMLS: C4024965
